SERPINB6
Homo sapiens, miEAA, miRTarBase mature

microRNAs (2):
- hsa-miR-124-3p
- hsa-miR-218-5p
